microRNA set: Highly expressed in Neutrophil
Species: Rattus norvegicus
Database: miEAA, Cellular miRNAome Highly expressed mature

microRNAs (7):
rno-miR-92a-3p rno-let-7c-5p rno-miR-142-5p rno-miR-148a-3p rno-miR-223-3p rno-miR-191a-5p rno-miR-143-3p
